Lung_not_cancer_Ning04_8genes
Homo sapiens, GeneSigDB

Table 2. Differentially expressed genes between GOLD-2 and GOLD-0 smokers

Tissue: Lung not cancer
Study organism: Human
Platform: multiple platforms
Source paper: PMID 15469929, Table21

Genes (8):
FOS COL1A1 EGR1 CX3CL1 CCN2 CCN1 PDGFRA TGFB1
